Disease: Schnitzler syndrome
Species: Rattus norvegicus
Database: Alliance of Genome Resources disease annotations
Description: A hypersensitivity reaction type IV disease that is characterized by chronic urticarial rash and monoclonal IgM gammopathy, has symptom rash, intermittent fever, arthralgia, and lymphadenopathy.
Identifier: DOID:4371
Parent terms: is a hypersensitivity reaction type IV disease; is a monoclonal gammopathy of uncertain significance
Evidence codes: IEA electronic annotation

Associated genes (2):
- Il1a (interleukin 1 alpha): implicated via orthology, IEA based on IL1A (Hsa)
- Il1rn (interleukin 1 receptor antagonist): implicated via orthology, IEA based on IL1RN (Hsa)
